microRNA set: GO0005338 nucleotide sugar transmembrane transporter activity
Species: Mus musculus
Database: miEAA, miRWalk GO mature

microRNAs (1):
- mmu-miR-30e-5p
